# STAT3-1855785-MESC-mouse

Organism: Mus musculus (genes given as human orthologs)
Source: Harmonizome dataset ChEA Transcription Factor Binding Site Profiles
Set type: transcription factor binding site profile
Association: gene-transcription factor binding site profile associations from low-throughput or high-throughput transcription factor functional studies
Measurement: association by data aggregation

Genes (550):
A2M AAAS AARS1 ACAA1 ACO1 ADA ADCK1 ADH7 ADHFE1 ADIPOR2 AGFG1 AGTRAP ALDH16A1 ALKBH5 AMACR ANAPC7 ANKLE2 ANKMY2 AP3D1 AP5B1 APBB2 APOBEC3B APOE APRT ARF6
ARHGAP27 ARHGEF12 ARL15 ARL6IP1 ARL6IP5 ARMC10 ARMC6 ARRDC2 ARSK ART1 ASB16 ASF1B ASNS ASXL1 ATF6 ATG10 ATG14 ATG2A ATP5F1A ATP5PB B4GALNT4 BBC3 BCL3 BCL6 BCL9L
BMERB1 BRCA2 BRF1 BTBD1 C11orf24 C12orf57 C16orf46 C1orf210 C1QTNF9 C1RL C22orf23 C2CD2L C2CD3 C2orf42 C9orf152 CABP7 CACNB1 CALCOCO2 CALM2 CAMTA1 CAPNS1 CARTPT CBX3 CCDC150 CCDC68
CCNA2 CCND1 CCNE1 CCNO CD38 CD63 CDC42EP4 CDK19 CDKN1A CEP128 CEP95 CHMP2A CHMP4C CHRD CIC CISH CIT CKB CLDN4 CLEC12A CLK2 CLYBL CMAS CMTM6 CNP
COA4 COBL COG4 CORO1C CORO7 COX6C CPNE1 CPNE3 CPNE8 CRIPTO CROT CRPPA CSF1 CSTF3 CTTN CUL3 CXXC1 CYB561 CYB5R2 CYP51A1 CYP7B1 DALRD3 DCP1A DDAH1 DDB1
DDX3X DDX5 DDX51 DDX59 DENND4B DIDO1 DLC1 DNAJA3 DNAJB11 DNAJC6 DNTTIP2 DPEP3 DXO ECI2 EDNRB EEF1E1 EEF2K EEF2KMT EFEMP2 EIF1 EIF1AX EIF2AK2 EIF2B5 EIF5A ELFN1
ELMOD2 ELOVL7 EMC10 ENDOG ENGASE EPHA7 EPHB4 ERF ERGIC2 ESRP2 ESYT1 ETV6 EYA1 EZH2 FABP3 FAH FASN FASTK FBXL13 FBXL6 FBXO15 FBXO36 FBXW8 FCHSD2 FERMT2
FHOD3 FIGNL1 FLOT2 FN1 FOS FOXP4 FYTTD1 GALNS GCLC GCSH GFOD2 GFPT2 GID8 GJB3 GLDC GLS GMFG GNL1 GOLGA3 GPCPD1 GPR146 GSR GTF2A2 GTPBP6 H1-1
H2BC15 H2BC3 H3C1 H4C12 H6PD HAUS1 HCFC1R1 HCN3 HELB HELLS HERC2 HES5 HLTF HMCES HMGB2 HNRNPA2B1 HNRNPR HOOK2 HOXB13 HSD17B11 HSD3B7 HSPA8 ICAM1 IER2 IER3
IER3IP1 IFFO2 IFT22 IKZF4 IL6ST IPPK IRF1 IRF9 ITGB1 JAK3 JKAMP JRK JUNB KATNB1 KCTD17 KIFC3 KLF9 KLHL24 KLK13 KPNA4 KRAS KRCC1 LAMA1 LAMA5 LARGE1
LDHB LEFTY2 LENG1 LGALS12 LIN28A LIPH LMAN1 LOC100505767 LPP LRP10 LRRC2 LRRC34 LSM4 LY6G6D LY6G6E MAP1S MAP3K1 MAP3K14 MAPDA MAPK1IP1L MARK4 MATCAP2 MBD3 MCL1 MDC1
MDK MED23 MEPCE MEX3A MGAT4C MIDN MITD1 MLLT6 MMS19 MORC1 MORN3 MORN5 MOSPD3 MPND MRPL30 MRPL51 MRRF MSX1 MT3 MTMR12 MYBL2 MYBPH MYC MYCN MYD88
NANOG NAPG NAPRT NCAPD2 NCCRP1 NDUFA13 NDUFA8 NDUFAF3 NDUFS7 NECAP2 NF2 NFAT5 NFKB1 NFKBIB NFU1 NFXL1 NIPA2 NIPSNAP3A NME1 NOC4L NOD2 NOL3 NOLC1 NOTUM NPAS1
NR1D1 NR2F6 NRTN NUP153 NUP88 NUP98 NUPR1 NXT1 ODC1 OPLAH ORAI1 ORC3 ORC4 OSBPL1A P2RX4 PABPC1 PAK6 PALM2AKAP2 PAQR8 PARP16 PARP3 PCDH18 PCIF1 PCOLCE PDE12
PDE9A PDK4 PDSS2 PGAP6 PHACTR4 PIH1D1 PIM1 PIPOX PKM PKNOX1 PLAAT5 PLEKHO2 PLSCR1 PNMA2 PNPLA1 PNPT1 POLR1F POLR2F POU5F1 PPME1 PPP1CC PPP2R5B PPRC1 PRDX1 PRMT8
PRODH PROS1 PSEN2 PSMB2 PSMD3 PTGES3 PTMA PTPN6 PURA PWWP2B QTGAL RAB14 RAB3IL1 RAB5A RAPGEF1 RARS2 RBAK RBM18 RBMX RELB RFC5 RIF1 RIOK2 RNF185 ROPN1L
RPAIN RPAP1 RPL22 RPS10 RPS27A RPS28 RRN3 RRP9 RTN4 SAMD4B SBK1 SBNO1 SCAMP3 SCAP SCGB3A1 SCP2 SDHB SEC63 SEMA4B SERPINE1 SF3B3 SFI1 SH3BP1 SIGIRR SIRT2
SKAP2 SLC15A1 SLC16A6 SLC25A36 SLC25A4 SLC27A2 SLC41A1 SLC43A1 SLC6A7 SLC75A1 SLC9A2 SLF2 SMAD6 SMAD7 SMAP2 SMARCA1 SMG5 SMOC1 SNCG SNTA1 SNTB2 SNTG2 SOCS2 SOCS3 SOX2
SPATA24 SPATS1 SPC24 SPRY2 SPSB1 SRRT SSBP4 ST3GAL3 STAG1 STAP2 STAT3 STK38 STX16 SUGP2 SULF2 SYN3 SYNE4 TAF1C TAL1 TBC1D15 TBC1D4 TCAM1P TCEA3 TCF4 TEDC2
TEP1 TFAM TFG THAP1 THRAP3 TIPARP TKFC TLNRD1 TMBIM1 TMED9 TMEM106A TMEM40 TMEM79 TNIP2 TOMM40L TOPORS TPD52 TRAP1 TRAPPC2L TRAPPC5 TRH TRIM25 TRIM6 TRIM71 TRIM72
TRIP12 TSSK6 TTK TUBB TULP3 TUT1 TWF1 U2AF1 U2SURP UBA3 UBA7 UBC UBE2L3 UBR5 UBTD1 UCK2 UNC13A UPP1 USP32 USPL1 VDAC1 VILL VPS28 VPS4A VTI1A
VWA5A WDR55 WDR77 WFDC2 WHR1 WRAP53 WSB2 XPO1 ZBTB45 ZBTB8A ZCWPW1 ZDHHC6 ZFAT ZFP36 ZFP42 ZMPSTE24 ZNF205 ZNF219 ZNF280B ZNF280D ZNF446 ZNF518B ZNF629 ZNF790 ZSCAN10

Study: PMID:1855785
